TG(20:0/20:2n6/o-18:0)
Homo sapiens, Harmonizome dataset HMDB Metabolites of Enzymes

Link: http://www.hmdb.ca/metabolites/HMDB45944
Set type: metabolite
Association: protein-metabolite associations by manual literature curation
Measurement: association by literature curation

Genes (34):
CES1, SLC27A1, P4HB, CPT1A, LIPC, CEL, PNPLA3, APOA4, PNLIP, DGAT2, APOA5, PNLIPRP1, APOA1, MOGAT1, LIPF, APOE, LIPA, PNLIPRP2, LIPG, CD36, MOGAT2, APOC3, PLB1, CPT1B, APOB,
DGAT1, LIPE, CPT2, PNPLA4, MOGAT3, CETP, LPL, MTTP, MGLL
